PI3K-Akt signaling pathway
Homo sapiens, miEAA, miRPathDB KEGG mature

microRNAs (141):
hsa-let-7a-5p hsa-let-7c-5p hsa-let-7f-2-3p hsa-let-7g-5p hsa-miR-1-3p hsa-miR-1-5p hsa-miR-101-3p hsa-miR-105-5p hsa-miR-106a-5p hsa-miR-107 hsa-miR-1233-5p hsa-miR-124-3p hsa-miR-1255a hsa-miR-1255b-5p hsa-miR-125a-5p hsa-miR-125b-1-3p hsa-miR-125b-5p hsa-miR-126-3p hsa-miR-133a-3p hsa-miR-133b hsa-miR-135a-5p hsa-miR-138-5p hsa-miR-139-5p hsa-miR-140-5p hsa-miR-141-3p
hsa-miR-143-3p hsa-miR-144-5p hsa-miR-145-5p hsa-miR-146a-5p hsa-miR-146b-5p hsa-miR-148a-3p hsa-miR-152-3p hsa-miR-153-3p hsa-miR-1537-3p hsa-miR-155-5p hsa-miR-15a-5p hsa-miR-15b-5p hsa-miR-16-1-3p hsa-miR-16-5p hsa-miR-17-5p hsa-miR-181a-5p hsa-miR-182-5p hsa-miR-184 hsa-miR-185-5p hsa-miR-1909-3p hsa-miR-193a-3p hsa-miR-195-5p hsa-miR-196b-3p hsa-miR-196b-5p hsa-miR-198
hsa-miR-199a-3p hsa-miR-19a-3p hsa-miR-200a-3p hsa-miR-200b-3p hsa-miR-200c-3p hsa-miR-200c-5p hsa-miR-203a-3p hsa-miR-203a-5p hsa-miR-205-5p hsa-miR-206 hsa-miR-21-5p hsa-miR-214-3p hsa-miR-218-5p hsa-miR-22-3p hsa-miR-221-3p hsa-miR-223-3p hsa-miR-224-5p hsa-miR-2392 hsa-miR-23a-3p hsa-miR-26a-5p hsa-miR-27a-3p hsa-miR-2861 hsa-miR-29a-3p hsa-miR-29b-1-5p hsa-miR-29b-3p
hsa-miR-29c-3p hsa-miR-30a-3p hsa-miR-30a-5p hsa-miR-30d-3p hsa-miR-30e-3p hsa-miR-32-5p hsa-miR-339-3p hsa-miR-33b-5p hsa-miR-34a-3p hsa-miR-34a-5p hsa-miR-34b-3p hsa-miR-34b-5p hsa-miR-34c-5p hsa-miR-3605-5p hsa-miR-365a-3p hsa-miR-378a-3p hsa-miR-381-5p hsa-miR-3919 hsa-miR-424-5p hsa-miR-425-5p hsa-miR-429 hsa-miR-4310 hsa-miR-433-3p hsa-miR-448 hsa-miR-449a
hsa-miR-451a hsa-miR-452-5p hsa-miR-4643 hsa-miR-4719 hsa-miR-4737 hsa-miR-4789-5p hsa-miR-487b-3p hsa-miR-494-3p hsa-miR-497-5p hsa-miR-5003-5p hsa-miR-503-3p hsa-miR-503-5p hsa-miR-518c-3p hsa-miR-518c-5p hsa-miR-550a-3p hsa-miR-5572 hsa-miR-5682 hsa-miR-574-3p hsa-miR-576-5p hsa-miR-582-5p hsa-miR-585-3p hsa-miR-630 hsa-miR-6722-3p hsa-miR-6764-3p hsa-miR-6808-3p
hsa-miR-6824-3p hsa-miR-6838-5p hsa-miR-6871-3p hsa-miR-6894-5p hsa-miR-7-1-3p hsa-miR-7-5p hsa-miR-708-3p hsa-miR-708-5p hsa-miR-7157-5p hsa-miR-718 hsa-miR-7702 hsa-miR-7853-5p hsa-miR-892b hsa-miR-95-3p hsa-miR-96-5p hsa-miR-98-5p
